SRRM1
Homo sapiens, Enrichr library huMAP

Set type: proteins that physically interact with the named protein or belong to its complex
Resource: http://proteincomplexes.org/

Genes (70):
GTPBP4, TRA2B, SRSF11, SRSF6, RAN, LUC7L3, SNRPD2, THRAP3, PNN, SRSF3, U2SURP, WBP11, DHX30, DDX21, SRSF5, CCDC86, TRA2A, SPTY2D1, SRSF1, LARP7, PPAN, RBM28, KHDRBS1, RSL1D1, SNRNP70,
SRRT, DHX9, PRPF6, CDC73, NIP7, BCLAF1, RRP1B, PABPC4, MYBBP1A, XRN2, U2AF2, HNRNPM, ZNF629, NOP16, RPS5, KPNB1, RPS13, RBM39, SRP72, SF3B2, TCERG1, DDX23, DKC1, SRSF9, SRRM2,
RBM25, RPL15, LARP1, LYAR, LIN28B, LMNB1, PPIG, EFTUD2, NOP53, PRP4K, FTSJ3, ACIN1, PRPF8, MRTO4, SRSF7, RUVBL1, DHX15, DDX5, GNL2, SREK1
